# Isolated growth hormone deficiency type 1A

Organism: Homo sapiens
Source: Enrichr library Rare Diseases AutoRIF Gene Lists
Set type: genes associated with a disease
Resource: https://amp.pharm.mssm.edu/geneshot/

Genes (9):
- HGH1 (HGH1 cochaperone)
- GHSR (growth hormone secretagogue receptor)
- GH1 (growth hormone 1)
- PRL (prolactin)
- FH (fumarate hydratase)
- GHRH (growth hormone releasing hormone)
- PTH (parathyroid hormone)
- GNAS (GNAS complex locus)
- IGHD (immunoglobulin heavy constant delta)
